# bile duct adenocarcinoma

Organism: Saccharomyces cerevisiae S288C
Source: Alliance of Genome Resources disease annotations
Evidence codes: IEA electronic annotation

A bile duct carcinoma that derives from epithelial cells of glandular origin.

Associated genes (1):
- MUP1 (Mup1p): marker via orthology, IEA based on SLC7A5 (Hsa)

Further genes annotated to more specific terms (29):
- CNA1 (calcineurin catalytic subunit A)
- SWH1 (oxysterol-binding protein related protein SWH1)
- VPS30 (beclin 1)
- OSH2 (oxysterol-binding protein related protein OSH2)
- OSH3 (oxysterol-binding protein related protein OSH3)
- HDA1 (histone deacetylase HDA1)
- CYC7 (cytochrome c isoform 2)
- IDP1 (isocitrate dehydrogenase (NADP(+)) IDP1)
- CYC1 (cytochrome c isoform 1)
- GZF3 (Gzf3p)
- CPR3 (peptidylprolyl isomerase CPR3)
- OGG1 (8-oxoguanine glycosylase OGG1)
- CTF4 (chromatin-binding protein CTF4)
- HSP82 (Hsp90 family chaperone HSP82)
- MET13 (methylenetetrahydrofolate reductase (NAD(P)H) MET13)
- HSC82 (Hsp90 family chaperone HSC82)
- CRM1 (exportin CRM1)
- MET12 (methylenetetrahydrofolate reductase (NAD(P)H) MET12)
- CMP2 (calcineurin catalytic subunit A)
- RSC2 (Rsc2p)
- RSC1 (RSC subunit protein RSC1)
- CPR1 (peptidylprolyl isomerase CPR1)
- MGT1 (methylated-DNA--protein-cysteine methyltransferase)
- GAT1 (Gat1p)
- IDP3 (isocitrate dehydrogenase (NADP(+)) IDP3)
- IDP2 (isocitrate dehydrogenase (NADP(+)) IDP2)
- YCF1 (ATP-binding cassette glutathione S-conjugate transporter YCF1)
- BOR1 (Bor1p)
- TEP1 (putative phosphatidylinositol-3,4,5-trisphosphate 3-phosphatase)

Identifier: DOID:4896
Parent terms: is a adenocarcinoma; is a bile duct carcinoma
Child terms with annotated genes: extrahepatic bile duct adenocarcinoma (3); cholangiocarcinoma (30)
